Organism: Caenorhabditis elegans
Source: Alliance of Genome Resources disease annotations
Evidence codes: IEA electronic annotation

Associated genes (2):
- got-2.1 (Aspartate aminotransferase): implicated via orthology, IEA based on GOT2 (Hsa), got2a (Dre)
- got-2.2 (Aspartate aminotransferase): implicated via orthology, IEA based on GOT2 (Hsa), got2a (Dre)

Disease: developmental and epileptic encephalopathy 82
A developmental and epileptic encephalopathy characterized by onset of seizures in the first year of life, hypotonia, feeding difficulties, severely impaired intellectual development, and global developmental delay that has material basis in homozygous or compound heterozygous mutation in the GOT2 gene on chromosome 16q21.
Identifier: DOID:0080715
Synonyms: DEE82; deficiency of mitochondrial glutamate oxaloacetate transaminase; early infantile epileptic encephalopathy 82; EIEE82; GOT2 deficiency; GOT2-RELATED CONDITION
Parent terms: is a early infantile epileptic encephalopathy; is a autosomal recessive disease; is a developmental and epileptic encephalopathy
